GO term: DNA repair complex
Species: Macaca mulatta
Database: Gene Ontology annotations
Description: A protein complex involved in DNA repair processes including direct reversal, base excision repair, nucleotide excision repair, photoreactivation, bypass, double-strand break repair pathway, and mismatch repair pathway.
Identifier: GO:1990391
Synonyms: DNA damage repair complex
Parent terms: is a catalytic complex
Child terms with annotated genes: nonhomologous end joining complex (8)
Aspect: cellular component
Evidence codes: IBA biological aspect of ancestor; IEA electronic annotation

Genes annotated directly (3):
- BRCA1 (BRCA1 DNA repair associated): part of, IBA; IEA
- CYREN (cell cycle regulator of NHEJ): is active in, IEA
- FANCI (FA complementation group I): part of, IBA; IEA

Genes annotated directly: part of, IEA (15):
ASCC1, ASCC2, ASCC3, ATM, BRCA2, FIGNL1, FIRRM, KDM1A, LOC716070, MSH4, MSH5, PALB2, PHF21A, RCOR1, TP53BP1

Further genes annotated to more specific terms (8):
DCLRE1C LIG4 NHEJ1 PAXX PRKDC XRCC4 XRCC5 XRCC6
